Regulation of Lymphocyte Activation (GO:0051249)
Homo sapiens, Enrichr library GO Biological Process 2026

Set type: genes annotated to a Gene Ontology biological process
Resource: http://www.geneontology.org/

Genes (25):
- CCL5 (C-C motif chemokine ligand 5)
- KLRD1 (killer cell lectin like receptor D1)
- SIT1 (signaling threshold regulating transmembrane adaptor 1)
- CRTAM (cytotoxic and regulatory T cell molecule)
- KLRC2 (killer cell lectin like receptor C2)
- FCRL3 (Fc receptor like 3)
- LAT (linker for activation of T cells)
- KAT2A (lysine acetyltransferase 2A)
- RBX1 (ring-box 1)
- PAG1 (phosphoprotein membrane anchor with glycosphingolipid microdomains 1)
- CD19 (CD19 molecule)
- DCAF15 (DDB1 and CUL4 associated factor 15)
- IKZF3 (IKAROS family zinc finger 3)
- LCK (LCK proto-oncogene, Src family tyrosine kinase)
- DDA1 (DET1 and DDB1 associated 1)
- THEMIS2 (thymocyte selection associated family member 2)
- KLRC1 (killer cell lectin like receptor C1)
- CD4 (CD4 molecule)
- IL10 (interleukin 10)
- KLRC3 (killer cell lectin like receptor C3)
- CUL4B (cullin 4B)
- LEP (leptin)
- CLEC7A (C-type lectin domain containing 7A)
- DDB1 (damage specific DNA binding protein 1)
- CUL4A (cullin 4A)
